proximal renal tubular acidosis-ocular anomaly syndrome
Danio rerio, Alliance of Genome Resources disease annotations

A renal tubular acidosis characterized by a decreased renal HCO3- threshold that has material basis in homozygous mutation in the SLC4A4 gene on chromosome 4q13.

Identifier: DOID:0061195
Synonyms: autosomal recessive proximal renal tubular acidosis with ocular abnormalities and impaired intellectual development; proximal renal tubular acidosis with ocular abnormalities and impaired intellectual development; proximal renal tubular acidosis with ocular abnormalities and mental retardation; proximal RTA, autosomal recessive; PRTAO; SLC4A4-related condition
Parent terms: is a autosomal recessive disease; is a proximal renal tubular acidosis; is a intellectual disability; is a glaucoma
Evidence codes: IEA electronic annotation

Associated genes (2):
- slc4a4a (solute carrier family 4 member 4a): implicated via orthology, IEA based on SLC4A4 (Hsa)
- slc4a4b (solute carrier family 4 member 4b): implicated via orthology, IEA based on SLC4A4 (Hsa)
